Disease: Ovarian Hyperstimulation Syndrome
Species: Homo sapiens
Database: DisGeNET, all sources
UMLS: C0085083
Class: Disease or Syndrome

Score 0.3 or more (1):
- FSHR (follicle stimulating hormone receptor)

Score 0.1 to 0.3 (4):
DRD2, NR1H3, BRD2, VEGFA

Score below 0.1, mostly text-mined (59):
- AMH (anti-Mullerian hormone)
- CGA (glycoprotein hormones, alpha polypeptide)
- CGB3 (chorionic gonadotropin subunit beta 3)
- CYP19A1 (cytochrome P450 family 19 subfamily A member 1)
- HTC2 (hypertrichosis 2 (generalized, congenital))
- KDR (kinase insert domain receptor)
- LHCGR (luteinizing hormone/choriogonadotropin receptor)
- BMP15 (bone morphogenetic protein 15)
- CGB5 (chorionic gonadotropin subunit beta 5)
- CGB8 (chorionic gonadotropin subunit beta 8)
- CYP11A1 (cytochrome P450 family 11 subfamily A member 1)
- F2 (coagulation factor II, thrombin)
- FLT1 (fms related receptor tyrosine kinase 1)
- IL2 (interleukin 2)
- IL18 (interleukin 18)
- MTHFR (methylenetetrahydrofolate reductase)
- SERPINF1 (serpin family F member 1)
- STAR (steroidogenic acute regulatory protein)
- AGRP (agouti related neuropeptide)
- AMHR2 (anti-Mullerian hormone receptor type 2)
- ANGPT2 (angiopoietin 2)
- AREG (amphiregulin)
- CD44 (CD44 molecule (IN blood group))
- CFTR (CF transmembrane conductance regulator)
- CISH (cytokine inducible SH2 containing protein)
- CRP (C-reactive protein)
- S1PR1 (sphingosine-1-phosphate receptor 1)
- EDN1 (endothelin 1)
- EGR1 (early growth response 1)
- ERBB2 (erb-b2 receptor tyrosine kinase 2)
- ESR2 (estrogen receptor 2)
- F5 (coagulation factor V)
- FLT4 (fms related receptor tyrosine kinase 4)
- HP (haptoglobin)
- IGF2 (insulin like growth factor 2)
- IL6 (interleukin 6)
- CXCL8 (C-X-C motif chemokine ligand 8)
- IL11 (interleukin 11)
- IL17A (interleukin 17A)
- LEP (leptin)
- LPL (lipoprotein lipase)
- MCL1 (MCL1 apoptosis regulator, BCL2 family member)
- PCOS1 (polycystic ovary syndrome 1)
- PGR (progesterone receptor)
- PLG (plasminogen)
- PROC (protein C, inactivator of coagulation factors Va and VIIIa)
- PTGS2 (prostaglandin-endoperoxide synthase 2)
- THBS1 (thrombospondin 1)
- CLDN5 (claudin 5)
- TNF (tumor necrosis factor)
- VWF (von Willebrand factor)
- ZNF217 (zinc finger protein 217)
- SOCS1 (suppressor of cytokine signaling 1)
- ARTN (artemin)
- CHST3 (carbohydrate sulfotransferase 3)
- IL23A (interleukin 23 subunit alpha)
- PROK1 (prokineticin 1)
- KISS1R (KISS1 receptor)
- OCLN (occludin)
